# acute pancreatitis

Organism: Rattus norvegicus
Source: Alliance of Genome Resources disease annotations
Evidence codes: IDA direct assay; IEA electronic annotation; IEP expression pattern; IMP mutant phenotype

A pancreatitis that is characterized by inflammation of the pancreas over a short period of time and has symptoms of severe abdominal pain, nausea, vomiting, diarrhea, fever, and shock.

Associated genes (41):
- Atp2a2 (ATPase sarcoplasmic/endoplasmic reticulum Ca2+ transporting 2): marker, IEP PMID:18416460
- Bcl2l1 (Bcl2-like 1): marker, IEP PMID:19331832
- Birc5 (baculoviral IAP repeat-containing 5): marker, IEP PMID:19726343
- Cck (cholecystokinin): marker via orthology, IEA based on CCK (Hsa)
- Cd163 (CD163 molecule): marker via orthology, IEA based on CD163 (Hsa)
- Cdkn1a (cyclin-dependent kinase inhibitor 1A): marker, IEP PMID:10451498
- Cx3cl1 (C-X3-C motif chemokine ligand 1): implicated, IMP PMID:22213034
- Ednra (endothelin receptor type A): implicated, IMP PMID:12799311
- F3 (coagulation factor III, tissue factor): marker via orthology, IEA based on F3 (Hsa)
- F7 (coagulation factor VII): implicated via orthology, IEA based on F7 (Hsa)
- Gss (glutathione synthetase): marker, IEP PMID:17897920
- Hmgb1 (high mobility group box 1): implicated, IMP PMID:23706497
- Hspa5 (heat shock protein family A (Hsp70) member 5): marker, IEP PMID:26464680
- Icam1 (intercellular adhesion molecule 1): implicated, IMP PMID:10201790 | marker, IEP PMID:23706497
- Il10 (interleukin 10): marker, IEP PMID:19399939; IEP PMID:25323753 | implicated via orthology, IEA based on IL10 (Hsa)
- Il4 (interleukin 4): marker, IEP PMID:24876883
- Irf9 (interferon regulatory factor 9): marker, IEP PMID:32462510
- Jak1 (Janus kinase 1): marker, IEP PMID:21369693
- Kit (KIT proto-oncogene receptor tyrosine kinase): marker, IEP PMID:23599644
- Kmo (kynurenine 3-monooxygenase): implicated, IMP PMID:28398044
- Kras (KRAS proto-oncogene, GTPase): marker, IEP PMID:8913708
- Lep (leptin): marker, IEP PMID:26634430
- Mdm2 (MDM2 proto-oncogene): marker, IEP PMID:19850968
- Mir155 (microRNA 155): marker via orthology, IEA based on MIR155 (Hsa)
- Mtnr1b (melatonin receptor 1B): implicated, IMP PMID:12510864
- Proc (protein C, inactivator of coagulation factors Va and VIIIa): implicated via orthology, IEA based on PROC (Hsa)
- Procr (protein C receptor): implicated, IDA PMID:24749346 | marker, IEP PMID:25688263
- Ptafr (platelet-activating factor receptor): implicated, IDA PMID:21633536
- Reg1a (regenerating family member 1 alpha): implicated, IMP PMID:19129610 | marker, IEP PMID:1985964
- Reg3a (regenerating islet-derived 3 alpha): implicated, IMP PMID:19129610
- Reg3b (regenerating family member 3 beta): marker, IEP PMID:11066135 | implicated, IMP PMID:18437087
- Serpina1 (serpin family A member 1): marker via orthology, IEA based on SERPINA1 (Hsa) | marker, IEP PMID:26634430
- Serpinc1 (serpin family C member 1): implicated via orthology, IEA based on SERPINC1 (Hsa)
- Serpinf1 (serpin family F member 1): marker, IEP PMID:10360224
- Serping1 (serpin family G member 1): marker, IEP PMID:10360224
- Spink1 (serine peptidase inhibitor, Kazal type 1): implicated, IDA PMID:15765407
- Tnf (tumor necrosis factor): marker, IEP PMID:12845374; IEP PMID:15164724
- Tnfrsf1a (TNF receptor superfamily member 1A): marker, IEP PMID:15164724
- Tnfrsf1b (TNF receptor superfamily member 1B): marker, IEP PMID:15164724
- Trem1 (triggering receptor expressed on myeloid cells 1): implicated, IDA PMID:19787284
- Vwf (von Willebrand factor): marker, IEP PMID:17708840

Further genes annotated to more specific terms (31):
Cd59b, Il6, Mmp2, Rela, Il1b, Mif, Adcyap1, Ccl2, Tbxas1, Casp3, Cxcl1, Tlr4, Ctsb, Nfkbia, Il17a, Tlr2, Pdx1, Tlr9, Arg1, Selp, Btg2, Becn1, Nos2, Cxcl2, Serpinf2,
Serpine1, Il1rn, Cd46, Tacr1, Nos1, Calca

Identifier: DOID:2913
Parent terms: is a pancreatitis
Child terms with annotated genes: acute necrotizing pancreatitis (33)
